Organism: Homo sapiens
Source: ChEA3 tissue library, all tissues
Content: genes co-expressed with the factor in samples of this tissue

Co-expressed genes (300):
FOSL2, MCL1, NFKBIZ, CPD, CSRNP1, NLRP3, ESYT2, AHNAK, MBNL1, HIF1A, NFKB1, SGMS2, CAST, NOTCH2, FNDC3B, ETS2, ANXA1, BACH1, IL13RA1, IRAK3, NR3C1, KLF4, ATP13A3, PTPRE, TACC1,
SLK, ARHGAP31, AKAP13, MED13L, CRYBG1, TGFBR2, RNF169, SH2B3, TLN1, TRIP12, GNS, ANKRD28, BHLHE40, ATP11B, GNA13, CD44, SERPINB8, ZDHHC20, TMEM127, TGOLN2, TRAM1, CD302, UTRN, ELF4, ELF1,
TRAPPC10, PARP4, CAPN2, MYOF, MACF1, CTSH, TNS3, TLR4, IL6ST, IQGAP1, TIPARP, RUNX1, ARFGEF2, SMCR8, APOL6, SERTAD2, ROS1, H6PD, HBEGF, GLIPR1, TBC1D2B, STX11, ERAP1, LNPEP, HIPK3,
RELL1, HLA-DRA, ABCC1, PICALM, LMNA, ZFP91, NFAT5, CDC50A, MYH9, OSMR, CRYBG3, KHNYN, TMBIM1, SLC34A2, ZDHHC5, ZNFX1, PLCG2, TMED5, ITPRIP, CSGALNACT2, MPEG1, KLF13, ADAM9, IFNGR1, RELT,
DOCK2, ATL3, RPS6KA3, CYBB, TFEC, NCKAP1L, NFE2L2, STK17B, REL, ANO6, ITPRIPL2, PPP1R15A, EPAS1, SAMHD1, MACC1, NIBAN2, LONRF3, SNX9, HLA-DPA1, DPYD, CMTM6, DSE, AGFG1, NFKBIA, EMB,
LRRFIP1, GNA15, TRIB1, MGAT1, ANTXR2, AFF4, TPM4, RREB1, FURIN, ACTR2, SQSTM1, ACTR3, PDCD6IP, MAN2B1, EMILIN2, HEXB, PPTC7, TEP1, ADGRF5, MYO9B, PTBP3, EMP1, MDFIC, RANBP2, HLA-DRB1,
UHMK1, LHFPL2, MSN, STAT3, ITGAV, ITSN2, RP11-488L18.4, EFR3A, ZC3H12A, CYTIP, MED13, NFIL3, SPTBN1, RIC1, LAMP1, NUFIP2, THBS1, TREM1, EHD4, MET, MEF2D, WDR26, SAMSN1, KLF9, DDX3X,
VPS13C, CHST11, IRAK2, MAPKAPK2, CD300E, KCTD12, ZFP36, PIK3CG, NEK7, EFCAB14, KDM2A, SPCS3, CTSS, FAM120A, FCGR2C, LYZ, APLP2, CCR1, MAP3K8, PLXDC2, ITPR2, TLR2, ERBIN, ATXN1L, CHPF2,
SNX18, LATS2, DMXL2, MAP3K1, CD93, RP11-225N10.3, BLTP2, CD86, CFH, BIRC6, DTX3L, DOCK10, SMURF1, HECTD1, PARP14, GNG12, MAP3K2, SLC30A1, NRP1, SLFN5, LRP1, RBMS1, CASP4, ACSL4, ABHD2,
MMP14, ZBED6, MYADM, FLNA, MBD2, CYLD, TTC7A, SNTB1, IL1RAP, IL1R1, STAT6, MS4A7, HLA-DPB1, ATP8B4, IFFO2, PLEKHO2, WDR1, SUSD6, ZNF267, BMF, CEBPD, LMO7, PALM2AKAP2, CD109, FAM91A1,
KLF6, ATP10D, SDC4, JAK1, VPS13D, TMOD3, SP1, AFF1, PNRC1, ST3GAL1, SYNE3, MVP, CTNNB1, PCNX1, RIPK1, SP3, GPAT3, EVI2A, PIK3CA, NAMPT, PSAP, ITGB1, SLC12A6, SCPEP1, TM9SF3,
JUNB, ARHGEF2, TPT1, ITGAM, TPP1, ZDHHC7, RRBP1, CXCL16, MYO1B, MYO1E, CYP1B1, EPG5, CXCL8, EHBP1L1, CREG1, PRKAA1, ANXA11, SEC24D, SPTY2D1, MICAL2, SLFN11, SGK1, PIK3R1, LRRC8C, SLC38A2

Transcription factor: AHR (aryl hydrocarbon receptor)
